Laterally extended eyebrow
Homo sapiens, Human Phenotype Ontology gene annotations

An eyebrow that extends laterally beyond the orbital rim rather than turning gently downward at that location.

Identifier: HP:0011230
Synonyms: Increased lateral length of eyebrow; Laterally elongated eyebrow; Laterally extended eyebrows
Parent terms: is a Abnormal eyebrow morphology

Genes with this phenotype in their diseases (5):
- MYCN (MYCN proto-oncogene, bHLH transcription factor): Megalencephaly-Polydactyly Syndrome (OMIM:620748, 1/1)
- SMC3 (structural maintenance of chromosomes 3): Cornelia de Lange syndrome 3 (OMIM:610759, 1/16)
- NUP188 (nucleoporin 188): sandestig-stefanova syndrome (OMIM:618804, 2/2)
- MEIS2 (Meis homeobox 2): cardiac malformation, cleft lip/palate, microcephaly, and digital anomalies (OMIM:600987, 1/1)
- MAB21L1 (mab-21 like 1): cerebellar, ocular, craniofacial, and genital syndrome (OMIM:618479)
